SOX30 (SRY-box transcription factor 30)
Homo sapiens, ChEA3 tissue library, hematopoietic

Content: genes co-expressed with the factor in samples of this tissue

Co-expressed genes (300):
RP11-810P12.1, RP11-554D14.3, THAP10, RP11-344N17.6, GPR142, RP1-101G11.2, MARK2P12, RP11-819M15.1, SLC37A4, AC231657.1, CYCSP11, RPSAP37, RP11-108K3.5, ADAM1A, RP1-102G20.4, RP11-325E5.4, AC145212.2, CENPQ, CHST10, HYCC1, CHRFAM7A, RP11-355K23B.1, LRPPRC, RP11-368M16.6, ZNF630,
ARIH2P1, OR4A1P, LRRC20, ERCC6, GORAB, RHOT1P2, CTD-2545M3.6, RP1-241P17.7, AZIN2, KB-1027C11.4, CFAP46, AC097721.1, DAPP1, LGALS7, R3HDM1, RP11-313I2.13, PABIR1, ENPP7P11, ROPN1, UBR3, MTCO1P3, CYCSP12, CSTF2, EXO1, RFX8,
CCT7P1, NHLRC1, TWF1P1, GSTA9P, L3MBTL3, PLEKHG4, DHDH, SENP8, AC112497.1, AADACL3, JAK1, ADA2, SLC9A6, SLC25A6P3, RP11-178A10.3, ZNF654, ZNF25, LOC100421166, RP5-837I24.5, TRDV3, AKR7A3, RPS26P52, BLK, RPL23AP93, ZNF446,
RPS6P7, PNOC, ARL17A, AC007229.3, MTCO1P28, FCMR, KHK, DPRXP4, RP11-208G20.2, SPRR2B, TRAJ12, RP1-172N19.1, DERA, HNRNPA1P58, MFSD1P1, RALGPS2, SH2B3, CBY1, AC018804.6, FCRLA, TRAJ58, EEF2KMT, NMT2, SAC3D1, SPRN,
PSPHP1, KRT18P26, RP11-547M24.1, VIL1, RP11-134K13.2, EIF4A2P1, VOPP1, AMT, NREP, ZMYM6, CSTF3, CASP3, SRMS, IGLV5-52, RP11-746M1.2, TRAJ57, NCSTN, TRAJ59, ZBED10P, MRGPRX4, NUP188, SNX18P25, KRT77, RAP1AP, TARS1,
F8A3, CELSR1, ZFYVE9P2, SIT1, AC024937.6, RP5-1009N12.1, MICOS10P3, RP13-346H10.2, SCGB1C1, RP11-219H23.1, TBC1D9, GPC6, MS4A1, CARD11, SCGB1C2, SPRR2E, RP11-62H7.2, TRAJ61, HS3ST3B1, ASB9, SNX18P12, OR10AE1P, B9D1, CMC4, CBX7,
TLR9, SPDYE4, BMF, CD79A, TRAJ56, TRAPPC6B, SPOCK2, MTCO1P12, TTLL4, PRKAR1A, SLC35A4, ARMCX5, SPHAR, BLM, RPSAP41, RP11-508N22.6, NUP155, S1PR4, TUSC1, RP3-477M7.6, GGA2, TM4SF19-DYNLT2B, EMC3-AS1, ARHGAP24, RP11-815I9.3,
VPS39, SRPRA, RAB28P5, CCT7, GKN2, RP13-324D24.1, KLHL14, AC074117.13, FCER2, FAM117B, RP11-328P23.3, AC010086.1, NKAIN3, HPS6, TNPO3, IL7, CTAG1B, ROGDI, DRC4, ATF7, RPL34P17, ZMIZ2, SOD1, FBXO2, NAPSB,
STRN, RP11-175P13.3, RP5-1132H15.3, MYPOP, CTD-2555K7.1, ZFP36L2, CNR1, CUL1, KYAT3, RP11-578F21.9, CCDC93, GIT2, CDK14, FMNL3, RP11-1012A1.4, FASTKD5, SYNRG, TADA1, COL9A3, POLR2C, IQCH, SWT1, LRRC42, CAMTA2, ARSA,
SNRNP70, GASK1B, XRCC5, SLC25A22, IGHM, FMOD, CH17-258A22.4, ST6GAL1, ZNF585A, CCR2, CTLA4, KLHL11, HNRNPA1P47, SP140, RP11-677M14.5, RP11-395A23.1, TEAD2, EFL1P1, MTHFSD, SPTBN5, RP11-554D14.5, LBH, RAPGEF1, VAV2, CH17-431G21.1,
XXBAC-BPG248L24.10, SNRPB2, TIGD7, PRSS1, DAP3, CTD-2547E10.6, TRAJ4, ABCF2, TRAJ10, CXCR5, ZNRF2, DTL, RP11-330H6.5, FCGR2B, TRAJ60, LMOD2, FADD, TRMT13, RNF111, DIPK1A, CYTH1, FSCN2, C2CD5, ZBTB32, RHOBTB2,
FAM8A1, VPS26C, SAMD10, SPDYE20P, SLC41A1, CNOT7P1, TRBV29-1, MID2, EIF2B4, PSMC1P10, SEPTIN9, CARNMT1, RP11-312J18.5, BET1L, OXSM, ATIC, RP11-340I6.6, BRCA2, ASNSD1, CRAT, UBE2J1, CFAP119, AC097711.1, ZNF831, IGLV2-5
